Organism: Homo sapiens
Source: Enrichr library Rummagene signatures
Set type: gene sets mined from supplementary tables of open-access papers
Resource: https://rummagene.com/

Labelled up (341):
ABHD14B, ABL2, ACOT13, ACOX1, ACP1, ACTB, ADA, ADGRA2, ADGRV1, AGL, AHNAK, AIF1L, AIMP1, AIMP2, AKR1A1, ALYREF, ANKRD33B, ANXA11, AP5M1, ARFIP1, ARMC10, ARMC8, ASF1B, ASH2L, ASPM,
ASXL3, ATAD2, ATF6, ATP5F1E, ATP5F1EP2, B4GALT6, BABAM2, BAIAP2, BIRC5, BOLA3, BPTF, BRINP3, BTF3, C1GALT1C1, CAPN15, CASK, CC2D1A, CCDC50, CCDC66, CCDC92, CDK5R1, CDK8, CDKN1A, CDT1, CEBPA,
CENPP, CENPT, CEP85L, CFAP20, CGRRF1, CIAO2A, CLMN, CLTA, CMTM3, CNOT10, COG8, COL18A1, COL9A3, CORO2A, COX5A, CPPED1, CPSF6, CRAMP1, CRYZ, CSNK1D, CSRNP3, CTXN1, DAZAP2, DDHD2, DDX41,
DDX52, DHCR7, DHRS2, DISC1, DPY19L1, DYRK2, EAF1, ECT2, EDC3, EIF2S2, ELOVL7, ENDOD1, ENSA, ERCC2, ERCC6, ESYT2, EXOC7, EXOC8, EXTL2, FAM131B, FAM241A, FANCC, FAR2, FARP1, FBXO17,
FBXO7, FCGR2A, FCGR2B, FCGR2C, FLVCR1, FNDC3A, FOXK2, FRAS1, FUZ, GART, GATAD1, GBA1, GFM2, GFUS, GLDC, GLIS3, GLO1, GLUD1, GLUD2, GNL3L, GOLM2, GOPC, GOSR2, GOT1, GPR180,
GRB10, GSTT2, GSTT2B, HGS, HMGN5, HNRNPLL, HNRNPU, HOXB2, HPS1, HSPA4, HSPH1, INTS12, IPO5, IRS2, JADE3, JAK1, KCNJ12, KCNJ18, KCNJ8, KCTD15, KIAA1191, KIF13B, KLHL15, KLHL42, KNSTRN,
KRT32, LARP4B, LEF1, LHFPL2, LIMCH1, LIMS1, LONP2, LRRC4B, LSM4, LTA4H, LYPLA2, LYRM1, MAGED1, MIDN, MIF, MIMS2, MKS1, MMS22L, MORF4L1, MRC2, MRPL33, MRPL34, MRPL35, MRPL39, MRPL49,
MRPL58, MSRB3, MSX2, MTDH, MTRFR, MYB, MYO6, NACAD, NCOR2, NDC80, NDUFA5, NETO2, NFKB1, NFYC, NGLY1, NIN, NIP7, NIPAL3, NIPSNAP1, NOLC1, NOTCH2, NRAS, NSD2, NUCB2, NUDT16,
NUDT5, OAT, OSBPL10, PAG1, PANK3, PARN, PARPBP, PBK, PCCB, PCGF1, PDCD10, PDE4A, PDSS1, PEAK1, PEBP1, PGAP1, PHF2, PIGX, PLCH1, PLEKHG5, PMP22, POC5, POLR3K, PPP1R3F, PRKAB2,
PRPS1, PSIP1, PXDN, PXMP2, QPCT, QTMAN, RAB18, RAB5A, RANBP1, RANBP10, RAP2C, RASL10A, RBL1, RBM34, RC3H1, RCC2, RDH14, RFK, RFX2, RIOX2, RNF139, RPL5, RPP14, RPS10, RPS20,
RPTOR, S100PBP, SCOC, SCP2, SCYL2, SDC4, SDHD, SEC13, SEC61A2, SELENOT, SEMA3E, SIK3, SIL1, SKA2, SKP2, SLC19A2, SLC25A22, SLC35F2, SLC45A3, SLC7A6OS, SNRNP25, SPATS2L, SRF, SRPK1, STX12,
STX5, SUGT1, SUMO2, SUMO3, TAF1A, TAMM41, TANC2, TANK, TARDBP, TBL2, TCF25, TCF3, TCOF1, THBS4, TM9SF4, TMA7, TMA7B, TMED8, TMEM167A, TMEM245, TMEM255A, TMEM33, TMEM87B, TOMM70, TOR1AIP2,
TOR1B, TPD52L2, TPGS2, TRMT5, TSEN2, TUBE1, TUFT1, TYW1, TYW1B, UBAC1, UBE2E3, UBE2W, UBXN6, UPF3A, USP28, USP48, UTP23, VCF1, VDAC2, VPS13A, VPS36, WASHC4, WDR13, WRAP73, XBP1,
XKRX, YWHAZ, ZCCHC3, ZDHHC7, ZFAT, ZHX3, ZNF107, ZNF148, ZNF208, ZNF239, ZNF280B, ZNF3, ZNF597, ZNF729, ZNF91, ZNF99

Gene set: PMC4288173-supp Gku1278 nar-02107-v-2014-File011.xlsx-Nuclear Up Down-Osinalde Et Al
Study: PMC4288173
